Regulon: DREB1A binding targets
Species: Arabidopsis thaliana
Database: Plant Cistrome DAP-seq (O'Malley et al. 2016)
Family: AP2EREBP
Product: dehydration response element B1A
GEO sample: GSM1925058
Assay: DAP-seq on PCR-amplified, unmethylated leaf genomic DNA
Peaks: 7176
Target rule: peak summit from 1,000 bp upstream to 200 bp downstream of the gene start

Genes with a peak near their start (2387):
GATA12, AT1G19290, AT3G17140, AT3G61540, AT5G07760, AT4G33370, AT5G19030, PUT5, AT2G24513, AT3G62200, AT2G31940, LCR9, emb2411, AT5G11570, AT1G01230, AT2G40460, AT2G37530, AT5G49555, Cand2, ARF16, AT4G02310, ATI1, AT1G53060, AT5G10350, ASHR2,
AT5G01790, HHP1, CPK25, AT5G22070, ADS2, AT5G66150, AT3G24510, CXIP1, AT4G09530, TOPP7, COQ3, AT3G06070, BT2, TAF12, GH9A1, EMB3135, BZO2H3, AT5G65300, AT2G47890, ROF1, AT4G36510, IQD20, SERPIN1, AT4G19480, NRPD1A,
GRF11, CTF18, AT3G12350, AGL14, BGLU10, FRS10, AT4G39560, PUB17, AT5G44565, AT4G34332, AT2G38870, AT1G08845, TROL, AT2G06090, AT5G02615, AT5G38730, AT1G26490, AT4G10130, AT3G50925, AT1G34220, AT5G52660, AT5G11225, AT3G44970, AT1G11930, AT4G31270,
AT3G50280, AT5G03545, HAT9, AT4G09647, RALFL11, ATI2, HAI3, AT3G18870, RAV1, GATL2, AT4G10520, AT3G07870, GIK, BGLU19, AT4G17453, ACR7, LTP12, AT3G22961, AT3G28220, AT5G15910, AT2G46600, CCD7, AT5G24340, AT2G24360, AT2G24420,
AT5G35930, AT3G11530, AT5G39090, AT2G40233, AT5G59080, AT5G55780, AT5G63690, AT2G23910, AT2G47850, SAP7, AT4G23760, PDF2.1, AT2G39540, AT5G57310, AT2G24780, CYP705A8, AT5G54300, PHT1;9, ENODL2, AT3G07400, AT4G04223, AT3G51400, AT1G72120, RAP2.1, AT2G14378,
HGPT, CAM5, SUMO3, OXP1, UVI4, PK1, AT1G54290, UBP25, AT1G49220, ACS10, AT1G78560, AT5G05430, NG1, AT3G55020, AT4G23030, EXO70D1, ChiC, AT2G25950, HMT3, AT5G45910, SMC3, AT4G38980, AT1G47940, FDM3, AT1G49475,
AT5G40310, AT2G05645, UBP1A, GTB1, SGT1A, AT5G45920, AT3G49830, OBP1, TBL19, AT5G22545, AT2G03110, AT1G04684, AT4G20210, WRKY15, AT1G77880, BETA-VPE, AT2G41130, AT2G04090, AT4G19400, AT1G63230, TCP17, AT1G55750, CER7, AT4G02370, AT1G71410,
AT1G78010, POM1, EML3, PES2, TRM5, PWP2, BRCC36A, GB2, AT3G45443, LACS9, SR34a, AT1G32337, AT5G25360, AT3G15180, AT1G75640, CHX18, AT2G32820, AT1G49500, AT2G45670, AT5G44585, AT3G14890, AT1G77830, AT3G05905, AT4G22380, SQS2,
AT2G42150, AT3G23860, AT3G51500, FAD6, AT4G22592, MYB65, NAS4, RBL3, AT3G25060, PAP9, AT2G45990, AT5G53260, AT2G34060, AT1G77600, VPS24.2, AT2G40780, AT2G14255, AT1G33440, AT1G16860, AGL15, AT1G16220, PYM, AT4G13440, AT5G49110, AT3G30778,
AT1G56345, NAC069, RMR1, AT2G32040, AT1G61590, MOD1, AT5G55893, GT18, AT2G43440, emb2394, AT1G47730, AT3G61200, LTI30, AT2G42520, AT1G16680, AT5G34780, AT4G24170, AT4G10270, CPR1, AT2G42460, AT5G61510, PCL1, AT5G18540, AT1G55950, AT3G14220,
AT1G02620, AT1G52720, AT5G63170, DEAR3, AT4G27560, AT1G11655, GALS1, MSD1, SHS1, EXLA2, AT5G44720, PP7, TAR1, AT1G33265, AT3G46870, MPK20, CYS1, WRKY67, TLP2, AT1G32950, AT5G61412, EYE, AT4G10030, AT2G22590, AT5G15140,
OTP84, ATXRCC1, AT3G50850, AT4G10740, GLY3, AT3G15260, PRF5, GRF9, AT5G23950, BAG4, BPM5, AT1G26270, AT1G06923, AT1G53200, AT3G26950, CLPC1, HAC5, AT2G47350, MTHFR2, RLP32, AT5G63100, AT5G11027, AT3G14870, ZAT6, PLP3b,
CUC1, AT5G13030, AT5G27470, ASPGA1, AT3G43432, BPC2, LHCA1, FRS6, PBC2, AT2G18190, AT5G44900, AT4G07965, GRF10, AT3G02645, LEA14, SRG1, UGT72B3, TRP1, TLP-3, AT4G27530, YSL5, PUP14, AT5G12240, AT1G65950, AT2G04865,
SERAT1;1, AT3G09980, AT3G10440, MIR835, AT1G61750, ORC6, AT3G16712, AT2G46120, AT5G22840, AT1G28060, AT5G37440, AT4G22160, AT1G24320, SULTR1;3, CRF2, AT1G71000, ACS8, AT1G68700, AT3G50420, AT5G66780, ZIP5, AT4G13580, BPM1, MGT4, AT3G21945,
BNS, AT5G61940, TRX5, EDM2, AT2G28150, AT1G76590, AT1G66360, FUC95A, MRL7-L, AT5G35510, PIS2, AT2G38630, PUX3, AT5G16160, ERD14, AGL67, AT2G05510, COR27, AT5G22490, RAB18, AT2G19780, AT1G64760, PERK4, NAC094, AT1G15590,
BOP1, NAR1, AT4G18060, GAE6, AT1G27100, AT3G45050, HDA9, AT3G48120, AT3G20720, AT5G63130, AGL23, PP2-A3, AT3G25805, sks17, AT5G64850, AT3G57470, ABO5, AT1G48745, AT1G10747, AT5G08200, AT1G78530, AT3G28980, AT3G13175, AT4G27880, AT2G27385,
AT3G26700, IDD5, TIM50, AT1G02610, PRA1.E, AT5G43230, AT5G13070, FT1, 4CL8, AT5G22320, AT3G51090, AT4G01130, AT1G07901, RHS12, AT2G11462, AT4G04775, AT2G26692, PHOT2, AT1G68500, AT3G32896, AT5G13260, MTO3, AT1G50954, RECQL2, KEA1,
LOI1, AT4G15450, EMB2423, AT1G62010, AT1G49280, RABH1d, MC2, AT3G59340, AT2G16019, SDH2-1, AT1G26200, GolS3, AT2G41440, AT3G04020, AGD8, PTAC13, MEF20, AT5G59830, TBL23, AT3G50860, AT1G60380, AT2G34590, AT5G63930, AT3G23660, AT2G04280,
OVA5, GSA2, PTR1, EXL7, AT3G48940, AT1G36030, AT2G02780, AT5G39581, PAI2, AT5G06790, NADK1, AT1G72160, AT4G01400, AT4G18030, AT5G39365, AT1G61795, AT1G10585, PAO5, AT2G16360, ACS5, AT1G61620, AT3G60290, PLSP1, AT5G48540, AT4G34480,
AT3G02250, P4H2, AT1G51820, AT3G43230, AT5G59450, AT3G57540, AT1G35375, PAO3, AT1G76020, AT5G10730, AT5G11900, AT2G43630, ATAF2, SWEET10, RGF2, ABCG32, AT1G20990, AT4G16490, AT5G39410, AT3G55573, AT3G32160, AT5G10120, AT1G73750, ATL2, AT5G23920,
RLP33, AT3G19200, AT2G23348, AT2G17845, AT2G22900, COR413-PM1, AT1G51840, PRR5, WRKY12, AMK2, AT3G03980, AT4G36640, AT1G53010, AT5G49610, MYB112, AT4G23520, AT5G15853, NF-YC1, AT1G11785, AT1G48590, AT1G78620, MYB25, AT2G38250, EXL4, AT4G09012,
AT2G33830, AT4G07524, AT4G38260, AT1G04560, AT3G53820, CYP718, AT4G17180, AT3G02900, RPL3B, CNX2, AT2G04080, AT2G47870, AT1G23724, AT3G04040, AT5G67020, PDE338, DREB2B, AT5G11325, AT2G25185, AIRP1, AT1G53345, CIPK21, VDAC3, AT3G48460, AT2G22280,
NLA, AT3G11950, AT1G77680, WAG2, AT3G11180, AT1G13390, BS14A, AT5G11850, CYP83A1, AT5G05435, AT1G23610, AT4G18850, AT2G39805, MGT7, AT3G51390, YUC7, AT3G56930, AT1G12990, AT2G06500, AT1G59833, AT3G09505, AT2G38365, AT3G60972, AT5G34869, RWA2,
AT1G24600, AT3G04010, AT3G26470, AT5G49530, AT5G37050, AT5G61290, CYCB1;5, AT1G73480, AT5G47380, CAM4, BGAL14, AT4G22360, DEP, ETP1, SYP21, AT5G39785, AT3G03847, ICU2, AT2G33705, PAP22, AT3G55570, TGA1, AIF1, GC2, AT3G27600,
AT2G22070, AT2G42320, AT3G19470, PDC2, AT5G16550, AT3G03990, AT3G45245, AT4G34300, AT1G77840, MIR169h, CKS, AT2G34970, AT2G29654, AT2G43620, JMJD5, AT2G35080, AT1G58248, AT5G42570, AT1G70150, ESL1, AT3G28700, AT2G24560, AT1G05860, AT3G47836, AT2G02061,
PMEPCRF, UMAMIT32, COL3, AK-HSDH II, P5CS1, AT5G58100, AT3G44798, SPY, AT1G70270, AT5G22180, AT4G13220, PSBO1, ESP1, PDC3, AT1G14680, AT5G20225, AT3G28155, AT2G26200, ABR1, AT2G13660, LCR63, AT5G52450, AT5G01970, MEE4, AT3G44950,
ADH1, AT2G15420, AT5G51130, LCR75, AT3G42148, AT4G30650, AT4G26095, emb2742, PSB29, ATXR6, AT3G20710, AT1G63310, AT2G39710, AT1G50910, MTO2, AT1G68570, AT4G18680, AT3G47840, AT1G76185, AT5G10110, AT2G05812, PRP40C, AT1G47265, AT3G16710, AT5G33330,
XXT5, AT4G13070, AT2G18196, AT1G75650, TRM19, AT5G42905, TAG1, APPB1, RAS1, AT4G38410, PPa4, SIS, AT5G05598, AT2G42270, CLE43, AT2G34290, AT1G16858, AT3G53990, AT4G01700, AT4G21570, sks5, AT3G06035, LEA3, PRMT11, AT2G16365,
AT2G46535, AT4G30460, AT1G07200, AT2G39620, COL4, AT3G13840, AT3G18282, AT4G31136, AT3G17130, MORF3, PK1B, ATK2, AT4G13790, AT4G33467, PRHA, SMC5, AT5G37750, AT1G07040, HOL2, ACBP5, AT3G28216, AT4G29630, AT2G36895, COR47, AT3G19500,
AT5G41265, AT5G61140, WIP4, EXO70H3, AT2G20625, AT1G57610, AT5G11810, NAC058, AT4G25660, AT4G16150, GAMMA CA2, RHS16, AT2G37820, MIR158b, AT1G33230, HK3, CIPK25, AT1G01453, EIF2, AT1G75670, AT3G21380, AT5G51420, AT1G12440, PIF3, AT3G15240,
GILP, AT5G56140, AT3G16850, GDPD4, GLX2-1, AT1G79660, AT1G11560, AT1G76270, FIP2, PLP3a, AT3G17640, PTAC5, AT4G09560, AT4G28703, AT1G74370, SEP4, BT3, TOM3, emb1187, AT3G13140, AZG1, PELPK2, AT1G32290, AT3G22510, AT3G55690,
cpHsc70-2, AT4G21926, AT1G53420, AT4G16510, AT3G15585, AT5G16100, RD19, AT3G19920, AT2G36320, AT1G58090, GolS1, RAP2.6, AT1G02210, SQP2, AT4G31290, PH1, AT5G11416, PANK2, AT5G57720, THIC, SPDS3, AT4G38405, SEC15A, AT4G32190, AT4G21920,
AT2G44800, AT1G08280, FLA13, AT5G64090, AT5G67090, AT5G58490, AT2G27790, SNOR95, HCC1, AT3G44800, COL5, AT5G22540, AT1G73810, ACHT4, AT4G13110, AT1G55625, PPT2, AT5G03100, AT3G15357, SULTR3;1, TRANS11, AT2G22160, UBP13, AT2G27430, MIR169f,
AT5G05670, AT3G29240, CYP71A13, AT3G14390, OZF2, AT2G34910, AT5G40670, TXND9, BSK7, RPA70C, AT2G40770, AT1G60580, AT1G04430, AT2G32090, AT1G28135, ZYP1a, MUB5, AT2G45780, AT1G20967, PRA1.B2, GSTU7, AT5G53270, AT1G75870, AT3G14430, AT3G22910,
AT1G28510, AT4G26860, AT2G10602, AT2G45710, YAB5, AT4G14260, AT5G25030, RPC14, AT4G39570, AT3G17430, AT1G20280, AT4G29690, AT5G49800, PI-4KBETA2, AT5G22090, AT5G18970, AT4G17590, AT4G16140, AT1G04570, MIR166d, AT5G16280, AT5G38197, AT4G31620, AT2G27630, AT3G25080,
AT1G78070, LBD16, AT3G62380, MOT2, AT5G40540, DGS1, AT1G03700, FBA8, AT2G37580, AT3G07660, AT1G01210, AT5G20580, AT1G11380, AT3G19560, AT1G76170, CRF7, AT5G54970, SNRK2.5, DGD1, AT5G20940, NDF5, AT4G16450, AT2G03230, AT2G37140, AT2G16880,
COR15A, ATUBC2-1, APG8H, AT1G11925, AT1G72175, AT1G51410, AT1G36095, AT2G37240, PTP1, RD20, AT2G16595, AT3G14320, AT1G18486, TIL, AT2G35540, AT5G38210, AT5G28560, CRY2, LSH4, GBF2, bHLH093, AT5G14440, AT2G41610, ZIP10, AT3G06320,
AT5G66710, UMAMIT44, PIP1;4, SIP1, AT1G62730, AT2G33520, TBL41, AT3G13350, KIN1, ATGRIP, SPA2, QUA1, AT3G27230, AT3G03070, AT4G01895, PSK5, CRCK3, FLA8, RDUF2, EDA3, ECR1, ABCI8, AT1G74350, AT3G13910, AT3G13226,
BZO1, AT2G16020, emb1473, AT5G55330, AT3G02640, EBS3, AT1G55160, AT3G04525, AT2G43930, AT4G05340, ATPUP13, AT3G53600, AT3G19680, AT5G01750, SUN2, AT2G47690, AT1G71828, AT1G56350, AT2G22088, AT1G72170, AT5G39630, AT4G00525, AT2G01720, AT5G13370, BUBR1,
TBL2, MAGO, TRM15, PIRL8, UGT78D3, MIS12, AT1G50290, AT2G29430, ABCG7, XLG2, AT1G45160, AT5G62660, CAT5, AT2G20480, AT4G21930, UBC1, AT4G23950, AT3G42180, AT1G67620, AT1G35181, AT4G14270, AT5G37480, AT3G53970, G6PD5, NRAMP2,
AT5G01780, AT4G33730, AT5G17470, TPR16, AGL58, AT1G76580, AT3G09750, AT1G45207, KT2/3, UNE18, EDA30, UNE9, AT2G37810, TET2, GAD2, AT3G15440, ALMT9, TOP3A, AT2G20830, AT3G23420, AT1G58235, AT2G21420, G3Pp4, AT2G42425, AT1G53540,
DRH1, SEX1, AT5G43211, Lhca6, CSI1, AT5G07970, AT4G28200, MIR848, AT1G79570, AT1G24620, MTR4, AT2G40116, AT1G29540, AT1G48330, AT4G30780, PYL12, AT5G42060, ALC, PFK5, AT4G38050, AT5G52550, BBX21, ATK3, MST1, AT5G64480,
MAPKKK18, AT2G26810, PEX12, AT4G14500, AT3G25580, AT3G06145, AT3G13310, AT1G71850, ARAD2, AT3G15450, AT1G71760, AT5G20165, AT3G02750, AT3G04890, AT3G24840, OFP7, AT5G45230, NRT1.7, CYP71A19, SKS6, AT4G24160, AT2G44830, DGK1, GPDHC1, AT2G41890,
AT1G56385, AT3G26930, SUVR4, AT2G13450, ROPGEF11, MIR319c, MYBC1, AGP1, APEM9, AT1G29720, AT3G17150, AT3G62530, AT1G28660, AT5G62330, AT4G13130, AT4G12005, AT3G63360, FPF1, AT3G49230, AT5G34829, DEAR2, PRF4, AT3G50682, mtHsc70-1, AT2G36220,
UTR1, AAR3, UDG4, BEH3, AT1G10770, AT2G14846, AT5G05220, MENG, KEU, AT5G59945, GTE7, AT1G25682, AT3G09550, AT3G13500, NRP1, LCR69, AT3G55350, PP2-B15, AMT1;3, AT3G20390, AT4G13400, CRK32, AT5G06865, UMAMIT11, AT1G55590,
CAK4, TAS3b, HTA12, AT5G10820, GH9B7, AT1G58170, AT4G06534, Cpn60alpha2, GLR2.3, IGMT3, AT4G20220, AT1G53633, AT2G29520, TBL25, AT3G52680, AT3G44091, RKP, AT3G44840, AT3G06640, AT3G55930, AT1G80133, AT5G59305, AT3G01560, AT2G36570, CYP81D5,
CUL3, SHY2, PUB45, AT3G11960, AT4G27720, WNK4, LIP2, GAUT6, CCT2, APRL4, AT2G37320, AT5G43950, AT3G03580, Hop2, RGF6, AT3G14820, XTH12, AT3G32905, SYP123, COR413IM1, UBP7, AT3G59350, AT1G16800, AT1G21790, AT3G50120,
AT1G48145, VLN3, AT4G29440, CAC1, sks15, AT4G01410, AT3G57020, HTB2, AT3G57210, VIP2, AT2G43445, AT5G42210, AT2G18010, AT1G30920, AT5G07310, FRUCT5, AT2G14000, ARC6, DGAT3, AT2G21187, AT1G26100, AT2G44175, AT2G39650, LSU3, AUG4,
PORB, AT2G45161, AT4G01575, OFP4, AT2G43150, AT4G11440, AT4G20690, LEA4-5, AT1G79160, AT4G33380, AT1G54575, RAD23A, AT5G17360, AT3G57880, AT2G38152, CYP96A5, AT2G25130, ELO3, AT4G31830, SRF8, ER, AT4G01640, MLP28, YLS9, AT5G51180,
AT3G25840, HSFA9, EXLA3, AT3G45040, AT3G27880, TPPI, AT5G52390, AT4G30830, PGGT-I, AT4G10290, AT1G79170, BGLU7, NAD-ME2, AT2G16660, AT4G11745, AT2G24230, SLT1, GATA6, RCD1, AT1G33860, ZF14, AT5G19025, DPA4, GSTU6, AT5G65860,
AT2G31010, DIC3, Y14, AT5G14680, AT4G21902, WIH1, FZF, AT1G72110, MIR398a, AT1G02270, AT1G67350, AT3G17920, AT3G10439, SRO3, ABCB9, AT5G61400, AT3G01160, AT3G27090, ACD32.1, AT4G36500, AT5G37170, AT2G27830, AT2G43110, HP6, AT4G14096,
AT1G28500, AT4G33980, GLX2-5, STIPL1, AT1G29670, AT3G03852, MIR824, ALG12, VPS20.1, UBC12, AT1G65342, MUR3, AHP5, ROS3, AT1G71500, AT1G63340, AT4G12000, AT3G58820, AT4G22410, NAC048, PDK, THA2, MYB3R-5, AT5G55855, AT3G47800,
AT1G32860, AT4G02420, MTM1, CRF3, AT4G25433, AT2G37220, XRN3, AT2G41120, AT2G20784, AT2G32520, AT2G37478, AT4G13840, CDT1, XTH13, AT3G43290, AT4G18975, AT5G41280, AT3G05980, AT3G30841, TBL16, BT5, RGL3, AT4G14620, AT3G16530, EFR,
AT4G14840, AT4G14530, BTI3, AT3G30247, VAB1, TLL1, AT2G28720, AT3G03890, AT4G11876, AT5G01595, MYB99, AT1G61390, AT1G74410, PGPS2, AT3G28223, AT1G78450, AT1G55152, AT2G34370, AT5G05180, AT3G22230, AT1G34580, AT3G46630, AT1G17940, BBX32, AT4G10140,
AT4G04221, AT4G01090, AT3G09405, HVA22C, BGLU9, AT1G45165, AT1G14590, AT1G06470, PRORP3, AT5G44320, IP5PII, AT5G10130, NF-YB3, AT4G32272, ROC3, CYP76C6, VDAC4, CDC6, AT1G22065, GDU6, MSS1, ENODL18, SCL14, AT5G07030, AT1G09640,
TCP11, AT2G20780, GTR1, AP4.3A, SAUR29, SPS2, AT1G64580, AT5G06750, PHB4, AT2G41231, RAD9, AT1G44085, AT3G60450, AT1G26797, AT4G22350, UGT73D1, AT1G76920, FBW2, AT5G19960, CCR1, AT5G44980, AT5G12270, AT5G14080, AT2G37310, AT1G76640,
AT2G28990, AT2G04495, FUT8, PSBQA, AT5G56570, AT5G57510, AT5G47660, AT5G58800, AT5G46874, AT4G17718, NATA1, AT4G20840, AT3G06778, AT3G50337, PRK5, SWEET1, AT2G19300, SNRK2.1, AT2G20723, Cpn60beta4, AT3G07522, AT5G12470, AT5G16010, U2.2, MES3,
PKp3, PGIP1, AT1G35430, AT1G77940, AT4G04340, AT1G73875, UCC3, AT2G09388, AT1G34770, AT5G28660, AT3G17080, RAD4, AT1G51270, AT1G72070, NAP57, AT1G80060, AT1G69572, GAUT11, GSTF7, AT1G22270, AT1G19710, WCRKC1, AT4G31140, AT5G17500, VDAC2,
AT3G51750, SRS2, AT1G25320, AT2G44660, AT3G09310, AT1G29470, NCRK, AFH1, AT4G37820, AT1G29270, GG1, AT5G01170, AT3G45900, AT2G12400, AT3G01490, RIC1, BBX29, AT2G41800, SIB1, SYP32, GLR1.4, AT4G21140, AT5G57300, IAA29, AT4G14622,
AT1G19530, ERF38, AT4G08867, AT4G03610, AT3G60730, PBC1, Nek7, AT1G15830, AT2G19630, FU, AT5G23610, AT5G14360, IPT4, AT2G37910, MIR168b, ACS4, EDA11, AT1G11550, AT5G42860, GPP1, AT4G38760, AT4G32800, AT1G19500, HVA22E, AT4G01140,
AT2G46580, SCL28, AT2G23118, AT5G19070, GLR3.4, ENODL19, SAT32, AT5G18180, BGLU8, ALF4, AT5G05190, AT3G52072, ST2A, AT5G18310, OSM34, AT2G34050, NTMC2T5.1, AT1G10090, AT1G08270, PP2-A13, AT2G08986, AT1G05140, CB5-A, DI21, AT5G17847,
PAPS3, AT3G16840, VEP1, PnsB2, AT1G33670, CHR5, AT2G16881, PAG1, AT5G65130, AT4G34412, BIL4, AT2G37585, AT1G50660, AT1G19960, AT2G37480, PRA8, ABCG12, ABCB1, RTNLB13, AT4G01000, AT1G71240, AT3G22850, CLE14, SAUR28, AT5G06980,
NIC3, XIB, AT4G00467, AT4G23540, emb1129, AT3G25577, GolS2, AT1G20270, SAUR27, AT5G57080, AT5G54720, GLR2.2, AT5G48020, AT2G16800, FIB, TPPF, AT2G46915, AT3G04920, AT1G66870, XTH6, AT3G10120, AT4G18070, AT5G21020, AT2G25355, AT5G59240,
AT3G57340, ARSK1, AT2G31005, NTL8, BSK9, CSY3, AT1G80380, TRXF1, RTFL19, AT4G36052, IRT2, AT2G05500, MRLK, AT4G07950, RAP2.9, AT4G22610, WIP3, LARP6a, AT5G03660, AT3G09540, AT4G08868, SCAMP2, AT4G09587, AT2G21640, AT3G06170,
AT3G57440, ADF2, P1R3, AT2G47680, RbcX1, AT1G54300, AT1G66235, CYP705A4, KIN2, LTI78, AT3G17712, AT5G63410, NAC027, PNC2, MLO5, GH9B8, AT1G72210, AT5G50100, GH9B18, AT2G31218, AT4G34415, TSF, CPK15, AT2G01990, NPC5,
AT1G68580, AT2G18220, CPNIFS, AT4G13615, AT3G01450, AT5G44850, AT1G26500, AT5G45730, AT3G19520, AT1G37000, AT1G73180, APG8A, UMAMIT16-psi, ADK, COR15B, AT4G31760, AT5G66060, MGD1, CYP72A7, PMT6, AT4G31030, AT1G50920, NHL1, BBX13, AT5G18525,
AT5G49900, AT5G02340, GRP7, ABCG5, ERF5, TTL4, HIRA, AT1G20490, AT3G28230, AT1G01471, AT1G26650, AT1G34047, AT5G15660, AT2G46520, LGT9, AT5G01881, AT3G24542, AT5G54067, AT5G45360, AT4G20362, SYP111, AT5G10910, PLA-I{beta]2, BLH1, AT2G16990,
AT2G47710, AT1G20132, AT2G01070, AT3G02290, AT1G28540, XTH20, AT1G66553, AT2G42955, AT3G45965, AT1G57613, SHN2, AT1G24420, PHT2;1, AT5G42655, AT1G48150, AT5G51900, AT5G08440, AT4G38401, scpl50, AT4G12432, CPK4, AT2G37370, AT4G12650, UNG, UBL5,
AT1G07870, SUN1, AT1G17830, AT2G31725, AT3G02740, AT5G23350, VPS46.2, LBD11, AT1G19400, AT1G64820, AT5G61710, TBL20, PRA1.B4, AT3G05940, AT3G58180, AT3G15520, OEP16-1, LRS1, AT1G31270, AT2G35970, AT2G47720, AT5G28931, AT3G18880, AT5G19840, AT1G27710,
AT1G70650, SS1, AT4G09649, PYL7, AT2G14070, AT5G26912, AT2G31850, AT1G53935, AT5G26250, AT5G66580, AT3G03970, AT4G23420, AT5G18710, AT5G47229, AT3G21900, AT3G25210, AT3G01950, AT1G30260, SPS2F, U2AF35B, AT2G27500, AUF2, AT5G15581, EHD2, AT2G39240,
AT1G75860, MIR165b, AT5G44330, AT2G21180, AT1G11390, AT4G09150, GSTU13, AN, emb1692, NDL2, AT3G14431, MES6, AT5G25960, AT1G01305, VDAC5, RCAR1, AT1G52710, GSTF6, AT1G76970, CRF4, AT1G66760, ENODL1, BHLH92, AT1G04670, AT1G16850,
AT1G09730, AT2G41670, MGP1, AT5G17650, RABA3, CYSA, GulLO1, AXS2, HAT14, AT2G25697, AT3G47200, AT3G55580, AT3G15710, GSA1, AT5G01200, AT5G17460, AT4G03120, AT5G23360, PIPK11, PDIL5-4, RLK902, AT1G22830, KOM, SSI2, AT3G11890,
RHM1, MIR868, ATS2, SRS3, CLE13, AT2G43140, AT5G52552, AT2G40560, MRPL11, SLD1, RACK1C_AT, AT1G18490, HIPP20, AT3G05510, GAUT10, AT3G54400, AT1G36150, TOC1, PP2A-1, SFGH, AT4G33060, AT3G56470, TOR, HCD1, AT5G01800,
AT1G73020, AT1G51380, AT4G17560, ACBP4, AGL98, AT3G32047, MAPKKK14, ACHT3, AT1G16210, EMB1687, AT1G08165, AT5G42370, GRF1, E13L3, AT4G38810, ABCE2, PRP4, AAO3, AT2G37980, AT1G14670, LCR72, AT2G34030, AT4G22265, AT3G46050, AT2G25530,
AT5G10900, AT5G57640, AT2G42100, AT5G58020, AT1G51823, AT1G13608, HAL3A, AT2G17630, NEK1, ABCI21, AT5G03030, AT3G61260, AT1G28530, AT3G26782, TRS120, AT3G55940, AT1G73920, AT2G17340, AT3G50845, AT5G38155, AT2G37520, DPMS2, AT1G25400, ERD9, AT3G19340,
AT2G01010, LCAT3, AT1G67950, AT3G28950, AT2G24615, PDV1, AIP2, MPK4, cPT5, AT3G10810, CLPS3, MES9, AT5G25040, AT4G33070, ACA4, AT3G24080, AT3G21371, AT3G50751, TOPP9, AT2G40860, AT3G13686, AT5G19950, STR16, AT5G29070, HVA22D,
AT4G13990, AT2G41600, AT2G31930, AT4G02540, GLX1, MIR390a, AT4G01985, AT5G47290, AT1G80130, AT3G58795, AT2G01021, AT2G34530, RAD23B, AT3G51180, ADT1, AT3G62620, AT5G41500, AT1G67310, NF-YA10, AT4G17140, AT5G17840, AT5G39230, AT2G23120, AT1G68270, ERD10,
PYL13, AT1G44542, AT5G05790, AT5G62290, PP2-A12, AT1G34110, AT3G09860, AT1G35180, AT1G08890, AT5G58480, AT2G42170, AMR1, MAMI, AT5G20790, AT1G75891, IDD16, AT5G65880, AT5G04250, AT3G15548, AT4G28160, AT4G19670, AT1G29530, AT2G47830, VPS54, AT4G17260,
AT4G21580, AT5G52410, RHA3A, AT3G57450, AT1G33170, PYD4, AT3G53965, scpl48, AT4G36010, AT2G24410, AT5G39370, SLP2, GATA11, CYP707A4, AT5G12000, AT2G33260, AT1G04945, MSH6, AT4G14090, AT4G32140, AT3G55290, AT1G29041, AT3G22070, AT4G32530, AT5G44530,
PFK2, PP2C5, COL1, AT3G26080, AT1G19410, AT1G78230, AT1G52100, AT5G22100, BGAL3, TIM13, AT1G11850, AT1G01990, ERD3, AT3G09440, AT2G34300, AT5G59950, MYB3R-4, PAT2, RHON1, ZIP3, AT2G47844, AT3G55680, AT4G25930, AT3G27220, AT2G31220,
WRKY4, AT3G24710, AMY3, CEV1, AT3G49925, CYSB, AT1G53210, AT1G02070, AT4G09640, AT1G68940, AT3G47160, AT1G22890, AT2G06420, AT3G60380, AT1G55546, AT2G03310, AT5G48340, BGLU3, LBA1, Tic20-II, CHL, AT1G54670, AT1G04200, AT5G02021, TMT2,
EMB1923, SHM4, AT3G43280, ACD1-LIKE, AT4G11845, AT1G09483, AT2G19260, AT5G41590, AT1G32172, AT3G52470, LHCB6, AT2G03330, AT1G26640, AT1G26235, SEH1H, AT3G59890, SOL1, CHX25, AT3G42150, AT2G46170, AT3G32180, AT1G53039, AT3G15480, APC1, AT5G02090,
NDP1, AT4G12290, AT4G19380, AT5G62360, HOS1, AT3G27025, AT2G45820, RPT4A, AT5G39940, AT3G03320, AKRP, AT2G01422, GlcNAc1pUT1, LOX5, WNK7, DGK7, AT1G11608, AT1G53400, AT1G53340, AT5G46600, KNATM, AT2G20940, AT5G27460, PAB6, AT3G11773,
GATL5, AT1G23074, MED32, SNRK2-8, FP6, AT3G29630, AT1G67850, TAS1B, TAF13, TEX1, AT4G04990, ASA2, RPE, AT3G11591, AT3G05670, AT3G06545, AT5G18700, AT5G18630, AT5G38720, AT4G28150, AT5G39580, AT2G22340, TIM10, NPX1, AT5G20160,
CR4, PME38, AT5G18850, AT3G16350, AT3G24190, AT1G72240, AT5G06755, AT2G33090, PP2-A1, AT1G11125, ATGLR1.2, AT2G19000, AT2G13690, AT3G48550, GAUT15, AT1G54520, AT5G24580, AT2G01023, AT5G17570, AT1G69080, GSTF11, AT5G62350, ISA3, CPSF73-II, AT4G08691,
LDL1, ABCI19, LRL3, PUB18, AT5G14210, MEE5, AT1G20030, NRT2.7, AT1G50270, ROC7, SUS2, AT4G39838, USP, CESA5, BAM6, ASF1B, DOF6, UGT73C7, AT1G27200, AT1G64890, MIR777, AT2G13960, TRM4, GRP9, AT1G21680,
AAE12, AT2G04100, RABA1f, AT1G61100, RWA3, AT4G32000, AT1G23600, CYP94D2, AT2G01008, CIB1, AT1G77620, ATMAP4K ALPHA1, AT5G57000, AT2G40400, HBT, REP, AT5G49920, AT1G78760, CLE19, AT1G56270, AT5G17590, QUL1, TH9, AT3G15250, CYP96A3,
AT5G25210, AT3G01210, XXT4, RALFL24, DRIP1, AT1G10865, AT3G59052, AT3G51510, AT1G51090, AT4G13330, AT2G34380, SRO1, RR10, AT1G49200, AT1G05562, AT2G42550, AT3G55760, AT4G34540, Tic20-I, AT1G11765, IAA28, AT3G62528, RECQ4A, AT5G01280, BARD1,
AT4G15660, HVA22A, LSH2, AT1G08760, AT1G10410, LNO1, RCI3, AT1G27213, AT4G08555, AT5G55856, AT3G17675, AT4G33905, AT1G31240, AT5G17830, WNK9, AT2G05995, AT1G73850, AT2G31990, AT4G26550, AT3G12502, GR1, RABG3c, AT3G21620, AT2G16750, COR314-TM2,
WRKY25, NTMC2T5.2, AT1G54420, OZS1, AT5G17540, ARI8, NUDT2, AT3G01170, TMT3, AT1G03350, AT2G17280, AGF1, PDIL1-5, AT5G42910, PDX1.2, AT1G66480, AT1G61575, AT1G49650, AT3G18310, WRKY2, AT1G52270, ATP-PRT2, AT3G50380, SLK1, AT1G22040,
MCT2, GIP1, AT2G45700, AT1G71950, AT2G21090, AT2G01060, TAF2, AT2G36130, AT1G23300, CYP77B1, AT3G50123, HAG1, FIP1, AIRP2, AT3G01572, AT1G76065, PAP21, AT1G55365, AT5G01290, AT4G20190, TRX z, PLDALPHA1, AT1G19460, AT2G45590, AtIPCS3,
TET14, AT5G56160, AT4G00651, AT3G25716, bZIP16, AT1G13930, AT2G41178, AT3G21460, AT1G27640, AT5G47360, TPPG, AT4G14746, HKL3, AT3G25640, AT5G60990, AT3G30460, AT4G35820, HPR3, RD2, AT2G17880, Tudor2, AT2G12290, AT2G20835, DPBF2, AT3G49645,
TPR3, AT5G43020, AT5G02450, ERD7, AT2G09838, BBX8, GLC, ROC5, AT5G53050, AT2G33847, AT2G41550, AT2G21130, CER1, AT3G05000, TET3, AT3G60710, AT5G60820, AT2G03490, AT5G60390, AT1G11210, 3BETAHSD/D1, AT2G38480, AAP3, AT3G17400, AT5G14370,
AT2G44940, AT5G19100, AT5G61495, PDCB1, AT5G60460, NP3, AT3G58420, AT5G11580, AT5G13200, AT1G64490, AT2G45910, AT1G56423, SAUR26, PYL11, ATCSA-1, S1P, COX17, AT3G52830, AT5G44680, H2AXA, COB, AT3G31350, NKS1, FBP7, AT4G19470,
ATECP31, AT1G58310, AT4G11900, AT4G31875, AT5G41620, AT4G26940, AT4G16500, ATK1, AT5G54531, CESA1, AT5G47300, AT3G01930, DRT102, AT2G29620, AT1G62301, IAA5, ABF1, AT5G06700, AT5G14450, AT5G57887, RABH1a, AT1G17350, AT1G15825, AT3G21465, NAC003,
NIG, EMB2730, AT3G09030, AT2G26720, AT2G33655, AT5G66840, LAF1, AT2G21237, AT5G46720, CCP2, AT2G24300, AT3G19630
